# maturation of LSU-rRNA from tricistronic rRNA transcript (SSU-rRNA, 5.8S rRNA, LSU-rRNA)

Organism: Bos taurus
Source: Gene Ontology annotations
Aspect: biological process
Evidence codes: IBA biological aspect of ancestor; IEA electronic annotation; ISS sequence or structural similarity

Any process involved in the maturation of a precursor Large SubUnit (LSU) ribosomal RNA (rRNA) molecule into a mature LSU-rRNA molecule from the pre-rRNA molecule originally produced as a tricistronic rRNA transcript that contains the Small Subunit (SSU) rRNA, 5.8S rRNA, and Large Subunit (LSU) in that order from 5' to 3' along the primary transcript.

Genes annotated directly (5):
- BOP1 (BOP1 ribosomal biogenesis factor): involved in, IEA
- E1BFM3: involved in, IEA; IBA
- PES1 (pescadillo ribosomal biogenesis factor 1): involved in, IBA; IEA
- RPL35 (ribosomal protein L35): involved in, IEA; IBA
- WDR12 (WD repeat domain 12): involved in, IEA; ISS; IBA

Genes annotated directly: involved in, IBA (16):
A0A3Q1LKR0, A0A3Q1LP69, DDX18, DDX54, F1N7A3, FTSJ3, MAK16, NSA2, PAK1IP1, RBM34, RPF2, RPL7, RRP15, TSR2, URB1, ZNHIT3

Further genes annotated to more specific terms (3):
E1BFX3, NOL9, RPL37

Identifier: GO:0000463
Parent terms: is a maturation of LSU-rRNA
Child terms with annotated genes: cleavage in ITS2 between 5.8S rRNA and LSU-rRNA of tricistronic rRNA transcript (SSU-rRNA, 5.8S rRNA, LSU-rRNA) (4)
